Set: BL996 (INTS1)
Species: Homo sapiens
Database: Harmonizome dataset NURSA Protein Complexes
Set type: protein complex
Association: protein-protein complex associations by identification of protein in complex recovered using IP-MS
Measurement: protein complex by immuno-precipitation followed by mass spectrometry

Genes (302):
ACTB, ACTC1, ACTL6A, ALDOA, ALPI, ALYREF, ANLN, ANXA1, ANXA2, API5, ARF4, ARHGEF2, ARID2, ARL1, B3GLCT, CAND1, CAPZB, CCAR2, CCT2, CCT3, CCT4, CCT6A, CCT7, CEP170, CKAP5,
CLASP1, CLASP2, CLTC, CNN2, CNOT1, CNOT2, CNOT7, CNOT9, COIL, COPZ1, CSTA, CTNND1, CUTC, DCD, DDB1, DDIT4, DDX17, DDX3X, DDX46, DDX5, DDX52, DES, DHX9, DIAPH3, DLAT,
DNM2, DSG1, DSP, DYNC1H1, EEF1A1, EEF1A2, EEF1G, EEF2, EFTUD2, EHBP1L1, EIF2S1, EIF4A2, EIF4A3, EIF4G1, ELOB, ENO1, EPRS1, ETS2, EXOSC10, FASN, FIP1L1, FIS1, FLNA, FLYWCH2, FNBP4,
GAK, GAPDH, GIGYF2, GRB10, GTF2I, GTF3C1, GTF3C2, GTF3C3, GTF3C5, H2AJ, H2AZ2, HCFC1, HDAC1, HELLS, HLTF, HNRNPA0, HNRNPAB, HNRNPCL1, HNRNPD, HNRNPF, HNRNPK, HNRNPM, HNRNPU, HRNR, HSP90AA1,
HSP90AB1, HSP90B1, HSPA1B, HSPA1L, HSPA5, HSPA6, HSPA8, HSPA9, HSPB1, HSPD1, INTS1, INTS10, INTS11, INTS12, INTS13, INTS14, INTS15, INTS2, INTS3, INTS4, INTS5, INTS6, INTS6L, INTS7, INTS8,
INTS9, IQCB1, IQGAP1, JUP, KATNAL2, KDM1A, KHDRBS1, KIF14, KIF23, KIFC1, KPNB1, LDHA, LDLRAP1, LMNA, LMO7, LSG1, MAD1L1, MAGED2, MATR3, MLH1, MOB1A, MSH2, MSH6, MTA2, MTCL1,
MYH3, MYH7B, MYH9, MYL12A, NBPF3, NDRG1, NFATC2IP, NOLC1, NPLOC4, NPM1, NTPCR, NUCLEOLIN, NUMA1, NUP133, NUP153, NUP160, PARP1, PATL1, PBRM1, PCBP1, PCBP2, PDCD10, PDS5A, PFKP, PGAM1,
PGK1, PHF8, PKP3, PLOD1, PLOD3, PNO1, POLR1A, POLR2A, POLR2H, PPP1CB, PPP2CA, PPP2CB, PPP2R1A, PPP2R1B, PRDX1, PRDX2, PRKDC, PRPH, PTBP1, PUF60, PUM1, RAB15, RACGAP1, RAD50, RAVER1,
RBM14, RBM25, RBM39, RCOR1, RFC1, RFC3, RFC4, RFC5, RFX1, RIC8A, RIF1, RPL11, RPL18, RPL22, RPL7, RPL8, RPLP0, RPLP1, RPLP2, RPRD2, RPS13, RPS14, RPS16, RPS18, RPS19,
RPS25, RPS27A, RPS3, RPS4X, RPS4Y1, RUVBL1, RUVBL2, RXRB, SAMD1, SAR1A, SAR1B, SARNP, SCAF8, SEC16A, SEPTIN2, SEPTIN9, SF3A1, SF3B1, SF3B2, SF3B3, SFPQ, SHTN1, SMARCA4, SMARCC2, SMC3,
SNRNP200, SNRPA, SNRPB2, SNRPE, SNRPG, SOD1, SPTAN1, SPTBN1, SPTBN5, SRP14, STK4, TAF6, TAF9, TANC1, TARDBP, TCP1, TERF2IP, TKT, TMPO, TOP2A, TOP2B, TPI1, TPR, TRIM28, TRIP13,
TUBA1A, TUBA1B, TUBA1C, TUBA3C, TUBA3E, TUBA4A, TUBB, TUBB2A, TUBB3, TUBB4B, TUBGCP2, TXN, UBA1, UBA52, UBAP2L, UBE2N, UFD1, VASP, VCP, VIM, WDR5, WRNIP1, XPO1, YWHAE, YWHAZ,
ZMYND8, ZNF687
